# Neuroblastoma

Organism: Homo sapiens
Source: Orphanet rare diseases and associated genes

A rare embryonal tumor of neuroepithelial tissue arising from neural crest cells, typically presenting in infancy or early childhood. Its symptoms depend on tumor stage and location along the sympathetic nervous system, ranging from localized masses to metastatic disease involving the bone, bone marrow, liver, lymph nodes, lung, central nervous system, or skin. Unlike more benign peripheral neuroblastic tumors (intermixed ganglioneuroblastoma and ganglioneuroma), neuroblastoma is characterized by its potential for aggressive invasion and metastases.

Associated genes (6):
- PHOX2B (paired like homeobox 2B): major susceptibility factor, PMID:15024693
- ALK (ALK receptor tyrosine kinase): major susceptibility factor, PMID:18923523
- LIN28B (lin-28 RNA binding posttranscriptional regulator B): major susceptibility factor, PMID:22911191
- LMO1 (LIM domain only 1): major susceptibility factor, PMID:26560027
- MYCN (MYCN proto-oncogene, bHLH transcription factor): biomarker tested
- HACE1 (HECT domain and ankyrin repeat containing E3 ubiquitin protein ligase 1): major susceptibility factor, PMID:22911191

Identifier: ORPHA:635
Parent terms: is a Central nervous system embryonal tumor; is a Pediatric nervous system cancer
